# ZFP82 (ZFP82 zinc finger protein)

Organism: Homo sapiens
Source: ChEA3 tissue library, cervix
Content: genes co-expressed with the factor in samples of this tissue

Co-expressed genes (300):
ARHGAP42P4, RPS3AP22, RPS4XP22, HMGB1P13, AC005534.6, IMPG2, RP11-310N16.1, SLC4A8, PCDHA9, FTLP10, DAND5, C16orf89, RPS18P9, RP11-259P15.1, RP11-10G12.1, LIX1, GRIN2B, ZIM3, RPL21P65, GABRB3, C9orf85, NLRP12, RP5-1118D24.2, RP11-492M23.2, RP11-12A2.1,
ZNF20, RNF157, TEC, SLC25A53, PBOV1, MDS2, FAM221A, ING3, RP11-6J24.3, RP11-64C12.3, PDCD6IPP2, PKNOX1, DCX, ZNF737, LILRA2, NWD1, RP11-597D13.7, RP11-165H4.2, SPATA21, IPO5P1, AC009245.3, FAXC, SLC31A2, GAPDHP72, LMNTD1,
SLC47A2, DEPDC4, ZNF253, RP11-731J8.1, RPL21P33, MS4A1, BORCS7, RP11-1072C15.1, MT1G, UBBP4, RP11-190C22.1, SNAPC1, LRRC57, RP11-383G10.3, ARID4B, ZNF430, AC111200.2, RPS12P23, RP11-461G12.2, RPLP0P2, AC004953.1, TNFSF14, SRSF12, DLEU7, RP11-1016B18.1,
HNRNPA3P6, TRA2A, AC016712.2, ZNF321P, INIP, DOCK8-AS1, RP4-612B15.2, TMEM273, RP11-345K20.2, ZNF726, RP11-405L18.4, RP11-809N15.3, ZSCAN5A, GLB1L, TM4SF20, CYP4F62P, GTF2IRD2, RPL35AP33, SENP7, GPAT3, ZNF716, DDX25, WDR17, ABHD1, ZNF141,
TNFRSF8, IRGM, CCL22, RP11-428J1.2, APOC1, RP11-317B17.3, SLC25A33, RPL23AP65, MMP10, CCNB3P1, SPP1, RPS4XP6, ST18, ZNF582, IGHVII-44-3, RBM22P2, RPL10AP6, USP16, RP11-400K9.1, RP1-182O16.1, ZNF829, SLC17A7, EEF1DP3, FCRL1, MT1F,
ANKRD34B, TNFRSF9, PRKY, AC013429.5, RP11-730A19.5, NHLH2, SLC24A4, SOWAHA, PDIA3P1, RP11-124D2.7, PDC, RP11-293D9.2, SETP8, CIR1P1, SRSF10P1, MMP8, UCP1, RPL7P45, UBTFL8, ADAM30, MRPL49P1, RPL21P43, ZNF846, RP4-792G4.3, RP11-640M9.4,
NPM1P52, AC006994.3, AC111155.1, FDCSP, RPL23AP70, SRBD1, ZNF843, CICP19, AC006994.1, GSTT4, UTP11, CRYZL1, RP1-95L4.3, RP11-40H20.5, MTATP6P2, RPS3AP54, SNRPEP6, RP4-785G19.2, RP11-876N24.1, ZNF487, MTATP8P2, RP11-667K14.8, CCR2, PBDC1, RPS26P28,
RP11-144L1.8, RP11-819M15.2, FBXO33, RPL7P8, RPL21, NIFKP6, SREK1IP1, NRG3, CFAP107, LIPT1, RP11-15E18.5, NPM1P5, NLRP8, SAMM50P1, SLC60A1, YWHAZP4, RP11-941H19.1, ZBTB18, HMGB1P20, ZPLD1, INTS6L, RP11-529H22.1, FAM177A1, RP11-214N15.5, RPL23P10,
AC069542.1, AC007229.3, HNRNPA1P32, RP11-630I5.1, RP11-432F4.2, EEF1DP1, RPL36A-HNRNPH2, MYRIP, DDX43, RPL35P2, FCER1G, RAB21, RP11-436J20.1, SETP10, CTA-215D11.4, RP11-889L3.1, RPL12P21, RPL7P47, RP11-57C19.2, RP11-75L1.2, PTCHD1, RP11-244J10.1, TFEC, RP11-488L18.1, FAM151B,
SNX16, ZNF669, KLHL6, CTD-2349P21.1, MTND2P12, CLEC3A, MTCO1P53, RAB29, ZNF433, XXBAC-BCX105G6.12, KRR1P1, RP11-473O4.1, KCNJ5, CCDC28A-AS1, GAL3ST4, MYL10, RPL7P56, AL353898.1, RPL19P13, RP11-681N23.1, ELOC, RP11-713H12.2, RP11-383G6.4, RAB8B, STOML1,
MARCO, SDCCAG8, FAM74A4, RP11-566K19.12, RPL24P2, RNF183, RCSD1, TAOK3, TTYH2, RP11-325P15.2, RIT1, MT1B, PGF, RP11-804M7.1, CEP135, CATSPERG, AC012065.5, CTD-2287O16.1, EFHB, RPS19P3, CCL5, NOS2P3, DENND2C, RPL17P33, RPS11P5,
RPS3AP49, AP006285.1, AP006285.2, CTD-2666L21.2, GOLGA6L7, HAUS1, ZNF439, FBXW7, SCN11A, HACD4, AC090498.1, ZNF554, TRAPPC4, ZNF208, NLRP2, SPN, ARL13B, RNFT1, MITD1, ZNF663P, GIMAP2, EIF2S2P3, RADIL, ITIH5, RP11-248E9.7
